Set: TG(22:4(7Z,10Z,13Z,16Z)/18:0/22:4(7Z,10Z,13Z,16Z))
Species: Homo sapiens
Database: Harmonizome dataset HMDB Metabolites of Enzymes
Link: http://www.hmdb.ca/metabolites/HMDB54667
Set type: metabolite
Association: protein-metabolite associations by manual literature curation
Measurement: association by literature curation

Genes (34):
- CPT1B (carnitine palmitoyltransferase 1B)
- MTTP (microsomal triglyceride transfer protein)
- LIPG (lipase G, endothelial type)
- LIPE (lipase E, hormone sensitive type)
- CPT1A (carnitine palmitoyltransferase 1A)
- APOA1 (apolipoprotein A1)
- PNLIPRP2 (pancreatic lipase related protein 2 (gene/pseudogene))
- PNLIP (pancreatic lipase)
- CETP (cholesteryl ester transfer protein)
- P4HB (prolyl 4-hydroxylase subunit beta)
- LIPF (lipase F, gastric type)
- MOGAT1 (monoacylglycerol O-acyltransferase 1)
- CPT2 (carnitine palmitoyltransferase 2)
- SLC27A1 (solute carrier family 27 member 1)
- APOA4 (apolipoprotein A4)
- MGLL (monoglyceride lipase)
- PNLIPRP1 (pancreatic lipase related protein 1)
- LPL (lipoprotein lipase)
- APOC3 (apolipoprotein C3)
- CEL (carboxyl ester lipase)
- DGAT1 (diacylglycerol O-acyltransferase 1)
- CD36 (CD36 molecule (CD36 blood group))
- APOE (apolipoprotein E)
- APOB (apolipoprotein B)
- CES1 (carboxylesterase 1)
- PLB1 (phospholipase B1)
- PNPLA3 (patatin like domain 3, 1-acylglycerol-3-phosphate O-acyltransferase)
- PNPLA4 (patatin like domain 4, phospholipase and triacylglycerol lipase)
- LIPA (lipase A, lysosomal acid type)
- DGAT2 (diacylglycerol O-acyltransferase 2)
- LIPC (lipase C, hepatic type)
- MOGAT2 (monoacylglycerol O-acyltransferase 2)
- APOA5 (apolipoprotein A5)
- MOGAT3 (monoacylglycerol O-acyltransferase 3)
